Organism: Aspergillus nidulans FGSC A4
Source: Gene Ontology annotations
Aspect: biological process
Evidence codes: IEA electronic annotation

Genes annotated directly (1):
- ANIA_02278 (putative RSC complex subunit (Sth1)): involved in, IEA

GO term: positive regulation of mating type switching
Any process that activates or increases the frequency, rate or extent of mating type switching.
Identifier: GO:0031496
Synonyms: up regulation of mating type switching; up-regulation of mating type switching; upregulation of mating type switching
Parent terms: is a regulation of mating type switching; is a positive regulation of developmental process; is a positive regulation of reproductive process
Regulates: positively regulates mating type switching
